EMX1 (Homo sapiens): relations recorded in MSigDB transcription factor motif sets

EMX1 has its expression controlled by HNF4A; MYOD1; MYOG; TCF3.